# ABalaappppap

Organism: Caenorhabditis elegans
Source: Alliance of Genome Resources curated wild-type expression

embryonic cell

Genes expressed here (2):
- egl-18 (Putative transcription factor egl-18): (Nematoda Life Stage, in situ reporter) PMID:11532911
- elt-6 (Transcription factor elt-6): (Nematoda Life Stage, in situ reporter) PMID:11532911

Identifier: WBbt:0005900
Parent terms: is a apoptotic cell; is a embryonic cell
